microRNA set: SERINC1
Species: Homo sapiens
Database: miEAA, miRTarBase mature

microRNAs (62):
hsa-miR-302d-3p, hsa-miR-520a-3p, hsa-miR-6506-5p, hsa-miR-519d-5p, hsa-miR-520e-3p, hsa-miR-526b-3p, hsa-miR-17-5p, hsa-miR-373-3p, hsa-miR-450a-2-3p, hsa-miR-3150a-3p, hsa-miR-603, hsa-miR-203a-3p, hsa-miR-6857-5p, hsa-miR-5695, hsa-miR-3941, hsa-miR-574-5p, hsa-miR-520b-3p, hsa-miR-519d-3p, hsa-miR-6763-5p, hsa-miR-20b-5p, hsa-miR-512-3p, hsa-miR-93-5p, hsa-miR-320e, hsa-miR-302b-3p, hsa-miR-20a-5p,
hsa-miR-4271, hsa-miR-4731-5p, hsa-miR-186-3p, hsa-miR-515-5p, hsa-miR-6810-5p, hsa-miR-150-5p, hsa-miR-520d-3p, hsa-miR-6818-5p, hsa-miR-520c-3p, hsa-miR-2110, hsa-miR-223-5p, hsa-miR-302e, hsa-miR-5010-3p, hsa-miR-302a-3p, hsa-miR-619-5p, hsa-miR-4725-3p, hsa-miR-147a, hsa-miR-8485, hsa-miR-362-3p, hsa-miR-329-3p, hsa-miR-5571-5p, hsa-miR-136-5p, hsa-miR-624-3p, hsa-miR-92a-1-5p, hsa-miR-106b-5p,
hsa-miR-302c-3p, hsa-miR-6780b-5p, hsa-miR-519e-5p, hsa-miR-106a-5p, hsa-miR-6867-5p, hsa-miR-92a-3p, hsa-miR-5089-5p, hsa-miR-372-3p, hsa-miR-2113, hsa-miR-5589-5p, hsa-miR-3646, hsa-miR-149-5p
